# childhood type dermatomyositis

Organism: Homo sapiens
Source: DISEASES (Jensen lab), experiments channel; confidence from 1 to 5

Genes annotated directly (4):
- BTNL2 (butyrophilin like 2): confidence 2, TIGA
- HLA-DRA (major histocompatibility complex, class II, DR alpha): confidence 2, TIGA
- HLA-DRB5 (major histocompatibility complex, class II, DR beta 5): confidence 1, TIGA
- TSBP1 (testis expressed basic protein 1): confidence 2, TIGA

Identifier: DOID:14203
Synonyms: childhood dermatomyositis; juvenile dermatomyositis; juvenile myositis
Parent terms: is a dermatomyositis
